# No annotation - 3

Organism: Homo sapiens
Source: Harmonizome dataset CM4AI U2OS Cell Map Protein Localization Assemblies
Set type: biological term
Association: protein-biological term associations from integrated AP-MS interactions and IF imaging
Measurement: association by data aggregation

Genes (104):
- AAMDC (adipogenesis associated Mth938 domain containing)
- ALOX5 (arachidonate 5-lipoxygenase)
- ARIH2 (ariadne RBR E3 ubiquitin protein ligase 2)
- ATP6V1C1 (ATPase H+ transporting V1 subunit C1)
- BEND3 (BEN domain containing 3)
- C11orf68 (chromosome 11 open reading frame 68)
- CELF1 (CUGBP Elav-like family member 1)
- CHMP1B (charged multivesicular body protein 1B)
- CLOCK (clock circadian regulator)
- CMPK1 (cytidine/uridine monophosphate kinase 1)
- COASY (Coenzyme A synthase)
- CPNE1 (copine 1)
- CYRIB (CYFIP related Rac1 interactor B)
- DDX19B (DEAD-box helicase 19B)
- DND1 (DND microRNA-mediated repression inhibitor 1)
- EIF4A3 (eukaryotic translation initiation factor 4A3)
- EIF4EBP1 (eukaryotic translation initiation factor 4E binding protein 1)
- FAM91A1 (family with sequence similarity 91 member A1)
- FARSB (phenylalanyl-tRNA synthetase subunit beta)
- GABPA (GA binding protein transcription factor subunit alpha)
- GABPB1 (GA binding protein transcription factor subunit beta 1)
- GCLC (glutamate-cysteine ligase catalytic subunit)
- GINS1 (GINS complex subunit 1)
- GINS2 (GINS complex subunit 2)
- GINS3 (GINS complex subunit 3)
- GINS4 (GINS complex subunit 4)
- GPX4 (glutathione peroxidase 4)
- GSDMD (gasdermin D)
- HOXC9 (homeobox C9)
- HSPA12B (heat shock protein family A (Hsp70) member 12B)
- IL2RG (interleukin 2 receptor subunit gamma)
- INTS13 (integrator complex subunit 13)
- IRF2BPL (interferon regulatory factor 2 binding protein like)
- KANSL3 (KAT8 regulatory NSL complex subunit 3)
- KIAA1191 (KIAA1191)
- KIF4A (kinesin family member 4A)
- KIN (Kin17 DNA and RNA binding protein)
- LRRC20 (leucine rich repeat containing 20)
- MAB21L3 (mab-21 like 3)
- MBNL1 (muscleblind like splicing regulator 1)
- MCMBP (minichromosome maintenance complex binding protein)
- MRTFB (myocardin related transcription factor B)
- NAA38 (N-alpha-acetyltransferase 38, NatC auxiliary subunit)
- NAE1 (NEDD8 activating enzyme E1 subunit 1)
- NANS (N-acetylneuraminate synthase)
- NAXE (NAD(P)HX epimerase)
- NCAPG (non-SMC condensin I complex subunit G)
- NEU3 (neuraminidase 3)
- NFYA (nuclear transcription factor Y subunit alpha)
- NHLRC2 (NHL repeat containing 2)
- NSFL1C (NSFL1 cofactor)
- NTMT1 (N-terminal Xaa-Pro-Lys N-methyltransferase 1)
- OGFR (opioid growth factor receptor)
- OSBPL11 (oxysterol binding protein like 11)
- PAPOLA (poly(A) polymerase alpha)
- PAPSS1 (3'-phosphoadenosine 5'-phosphosulfate synthase 1)
- PDCD4 (programmed cell death 4)
- PEF1 (penta-EF-hand domain containing 1)
- PEX7 (peroxisomal biogenesis factor 7)
- PGLS (6-phosphogluconolactonase)
- PKN2 (protein kinase N2)
- PMM2 (phosphomannomutase 2)
- PNPO (pyridoxamine 5'-phosphate oxidase)
- PPP1R8 (protein phosphatase 1 regulatory subunit 8)
- PSME2 (proteasome activator subunit 2)
- PTPN23 (protein tyrosine phosphatase non-receptor type 23)
- PTPRA (protein tyrosine phosphatase receptor type A)
- PTRHD1 (peptidyl-tRNA hydrolase domain containing 1)
- QPRT (quinolinate phosphoribosyltransferase)
- RANBP3 (RAN binding protein 3)
- RBFOX3 (RNA binding fox-1 homolog 3)
- RBM12 (RNA binding motif protein 12)
- RBP1 (retinol binding protein 1)
- RECQL (RecQ like helicase)
- RLIG1 (RNA 5'-phosphate and 3'-OH ligase 1)
- RTCA (RNA 3'-terminal phosphate cyclase)
- SAE1 (SUMO1 activating enzyme subunit 1)
- SEPHS1 (selenophosphate synthetase 1)
- SGTA (small glutamine rich tetratricopeptide repeat co-chaperone alpha)
- SGTB (small glutamine rich tetratricopeptide repeat co-chaperone beta)
- SMCHD1 (structural maintenance of chromosomes flexible hinge domain containing 1)
- SNRNP27 (small nuclear ribonucleoprotein U4/U6.U5 subunit 27)
- SSBP2 (single stranded DNA binding protein 2)
- SUPT5H (SPT5 homolog, DSIF elongation factor subunit)
- SYCP2 (synaptonemal complex protein 2)
- TACR1 (tachykinin receptor 1)
- THAP7 (THAP domain containing 7)
- TLE3 (TLE family member 3, transcriptional corepressor)
- TMSB4X (thymosin beta 4 X-linked)
- TRIP10 (thyroid hormone receptor interactor 10)
- TSNAX (translin associated factor X)
- TTC9C (tetratricopeptide repeat domain 9C)
- UBA2 (ubiquitin like modifier activating enzyme 2)
- UBE2M (ubiquitin conjugating enzyme E2 M)
- UBE2R2 (ubiquitin conjugating enzyme E2 R2)
- UBE2Z (ubiquitin conjugating enzyme E2 Z)
- UBLCP1 (ubiquitin like domain containing CTD phosphatase 1)
- UBQLN4 (ubiquilin 4)
- UGDH (UDP-glucose 6-dehydrogenase)
- VENTX (VENT homeobox)
- VTA1 (vesicle trafficking 1)
- WDHD1 (WD repeat and HMG-box DNA binding protein 1)
- YBEY (ybeY metalloendoribonuclease)
- ZNF331 (zinc finger protein 331)
